Organism: Homo sapiens
Source: Harmonizome dataset InterPro Predicted Protein Domain Annotations
Set type: protein domain
Association: protein-protein domain associations by sequence similarity to domain signatures
Measurement: association by computational motif search

Genes (8):
RTP4 ZAR1L RTP1 ZAR1 ZCCHC24 RTP5 RTP2 RTP3

Gene set: Zinc-binding domain
Link: https://www.ebi.ac.uk/interpro/entry/IPR027377
